# intracellular part (part 2 of 4)

Organism: Homo sapiens
Source: Harmonizome dataset LOCATE Predicted Protein Localization Annotations
Set type: cellular component
Association: protein-cellular component associations by sequence similarity to localization sequences
Measurement: association by computational motif search

Any constituent part of the living contents of a cell; the matter contained within (but not including) the plasma membrane, usually taken to exclude large vacuoles and masses of secretory or ingested material. In eukaryotes it includes the nucleus and cytoplasm. (Gene Ontology, GO_0044424)

Genes, continued:
NR1I3, ARMC6, FDXR, CEP104, BRDT, EIF4H, ABCA9, MAGEA1, OAZ2, YJU2B, ARL13A, LOC653406, ABO, ANKS3, DECR1, DLGAP3, PLAA, ANKMY1, DPAGT1, NT5DC2, KLHL11, RESF1, HCG22, FAHD1, LNX2,
GPR107, PRICKLE3, CASP5, PDIA4, PASK, BCORL1, EIF4A1, KITLG, AUH, MRPL14, GPT, PPP2R1A, MBD2, C16orf78, CDH3, CPXM1, ERICH3, DIPK1C, KIAA0319L, ACOXL, HADH, FASTK, MPL, GGACT, NKTR,
ISY1-RAB43, COL4A4, NTN1, ABI2, HDAC4, NDFIP2, FAM99B, CRIP3, C1orf87, NLRP4, AKNA, NOS2, KRT72, EEIG1, GRIP2, POU6F2, CDHR3, ADAMTSL4, LOC645262, NDUFAF7, LCN8, ATF4P3, CLTC, LINC01521, NKX1-1,
MYH1, PPP6R2, KLF14, AKAP17A, BECN1, EIF2D, CREBRF, ARHGAP9, DCUN1D1, NMNAT1, KAZN, ARF4, NBR2, PCBD2, LELP1, GLI4, MBTPS2, LOC644525, KRT42P, KIF11, EIF1, EIF4G2, HDAC9, CFAP161, MAPKAPK5,
CNGB1, ANKRD53, FLJ38576, ODAD1, FBXO39, ALDH1B1, FBXL15, NDUFV2, PPWD1, CAV2, BICRAL, ASB2, NAT14, IL6R, FAM234B, EPRS1, IGSF5, OTOF, MAP1LC3A, PLPPR4, HTR3D, CAGE1, EXD3, PKN2, LOC727919,
LIMK1, MAB21L3, CROT, MPDU1, NEURL1, AGR3, PDZD8, AMT, MKLN1, PIGA, PLB1, EXOC3, DPM1, ARHGAP19, CCDC88A, NEU1, FOXN2, CDRT15, NOTCH2NLA, GML, PDLIM1, LOC391746, NR1H4, CTSV, ERICH6B,
PHACTR4, NDUFV3, CACNA1F, GNG8, ANKRD26, BTN2A3P, ATP8A1, BANF2, FAM151B, CAMKK1, ERCC3, ESD, CFAP53, DEFB124, GRIA3, MTM1, GSS, IDH3B, PIN1, GRK2, PRKCG, CRLF3, LETM2, MYH13, ALMS1P1,
NUCB1, FAM107B, CFAP144P1, IDUA, CASP10, ERGIC2, FLJ44635, GUF1, DEPDC5, PFN2, CREB3L1, HYAL4, L1TD1, LRRFIP2, CEP43, ANP32B, ECD, APOA1, SPATA31F2P, HCG4B, DYSF, ANK3, GPRIN1, ASAP1, MIEN1,
AKAIN1, NTMT1, PRAMEF26, FLNB, GNRH2, KATNBL1, PDIA3, BOLL, LOC145837, DIPK2B, FGFR3, DEFB135, CLU, MPST, NDRG1, LPO, MRPL22, CKS1B, PPIP5K2, GGT5, CENPVL2, OVCA2, LINC02694, PHF5A, BCL2,
LRRK2, NUP107, EIF3D, MAP3K7, CAPN5, LOC442465, PPP1R11, CENPT, MYEOV, DNAJC22, DIABLO, ANKRD13A, ARPC5, IFT74, KRTDAP, NDRG4, NANP, KLF8, MYO7A, ARIH2OS, METTL15, LAMA2, EP300, GNGT2, PAM16,
MAT2A, KLHL30, MAPK3, FTHL17, NUTF2, PDZK1IP1, LIN37, CELF5, PRC1, ECHDC2, CMTM5, GFER, FAM3C, PNRC1, CABP1, NAMPTP1, ABHD18, NXPH4, ID4, ANKRD20A3P, PCDH1, MINDY3, ARHGAP44, NR2F2, CTSA,
C18orf32, CSGALNACT1, MGAT4C, NTAN1, CCDC171, DLD, CKB, LOC442060, CTNNA1, PEX11A, SLC71A2, ADCK1, CHAC2, BANK1, LOC401002, GALNT5, AADAC, KRT19, TEKTL1, MTMR3, HMGB3P30, GPN1, MTUS1, GRK6, OSGEP,
CAND1, OLIG2, DSN1, DCAF15, GAGE12G, BUD13, NCAPH2, CDK13, PEX7, MERTK, HDAC2, CLIP4, C1orf21, CYP46A1, DOLPP1, SLC60A1, AGFG2, IGSF9B, DDIT4, PDCD6, CTCFL, BBS7, C2orf76, LTBP3, AMOTL1,
ATF7, CLMN, PCDHGA12, NAPA, NEUROG1, MPC1L, DUSP29, CYP2A13, ORC6, BORA, FAM193A, CCDC181, FOXO1, DCLRE1A, GTF2A2, MAP3K14, GLS, MYL12BP3, MORC1, FMO9P, AKR1B15, AGAP4, NHS, EFL1, PRAP1,
LOC646674, GSTK1, C8ORF60, MPV17, GEMIN8, NFATC2IP, PRAMEF5, PER3, NUDT19, FEN1, PRMT1, ATF4, IQUB, ATOSB, FAM53B, ITPKA, ATP5MC1, PRH2, COMMD2, GSPT1, ADISSP, GDPD2, HAS2, FAM107A, IGLL3P,
DSCR8, MYLK, CYP2E1, CALR, METTL1, VSIR, PCNX1, CFAP126, AFG3L1P, GLYR1, NOL11, DGLUCY, CINP, HMGCS2, C3orf62, P4HB, NXN, LOC388282, MLKL, LOC284009, PLA2G4F, HSFX2, MTCH2, GSTA12P, C2CD3,
MAMSTR, CDC73, ADH4, CRIP1, BANF1, MRPL38, LOC149351, HSD17B7, CMTR1, MAB21L1, EIF4ENIF1, DHRS4, N4BP2L1, CXorf38, FTO, AMPD3, HDHD2, DNAJC27, CSGALNACT2, GALNT6, MYL9, NMI, LOC202181, PPP1R35, CSNK1G2,
KAZALD1, STMP1, APOBEC3F, HEBP1, ARSJ, AMER3, LINC01547, C14orf132, MAGED4, IFT20, CFHR1, CCDC149, HDGFL1, PHF3, POU6F1, MAGI1, LINC00469, AADACL4, ERBB4, ARHGEF5, BBS2, EXOC3L2, MARCHF3, SLC12A2-DT, PRAMEF11,
LILRA2, LRRC7, PANX1, LINC00467, CCDC125, ERLIN1, PDE10A, ALDH18A1, PRKCB, DNAH17, FBXO4, IL33, POU5F1B, DNAJB6, EEF2KMT, CCZ1B, CDK11B, ABCC12, CHRAC1, CAST, FAM167A, NT5DC1, MRPS12, FOS, PRAMEF19,
ARHGAP1, MXD3, LOC644249, CAAP1, ARNT2, GAL3ST3, PHF2, MS4A4E, GPATCH8, LOC643339, DPH1, ATG3, CERS2, LOC649935, GABPB1, BRMS1L, ANKRD27, EXPH5, LPCAT2, FAM216B, MRPL41, MCM6, HMG20B, FAM156A, LOC102724334,
CALR3, BAZ2A, KLHL9, PGAM1P8, KAT7, NFKBIE, ORMDL3, ANP32CP, INVS, GUCY1B1, LOC648934, EIF5B, CT45A3, CALN1, MKI67, CLK1, SPACA9, CRKL, PHF20, PARP6, GPATCH11, C1DP3, FTCDNL1, CNBD1, ATOH1,
KLF4, APBA1, LINC00898, MESD, GSR, CEND1, NPM1P32, LOC285847, GTSF1L, EAPP, SLC49A3, GPAT2, LOC339529, SACK1E, FAM133B, SELENOI, FAM27E5, ADPRS, PARP11, FH, LHX2, ANKRD61, CFAP20DC, AKAP7, AMY2B,
WDCP, EXD1, APCDD1, CEMP1, CFAP45, LOC644554, EXT1, GPR137, DRC8, CCDC136, LBX1, NLRP5, CCDC180, DNA2, ALG5, EXTL1, CTSD, CREB3L3, MAPK12, FHIP1B, CFAP36, CALHM2, PLEKHG1, AGAP7P, LY6G5B,
PEAK1, POF1B, KIAA1328, ESCO1, GSTA4, ACAD8, AGR2, DTWD1, KIR3DL2, MYH4, GOLGA7B, MEIOC, FDPSP7, CCDC74B, KISS1, PFN1P6, ELAC1, FAM222B, GALNT14, CNBP, GSTO2, ARB2A, ABCA2, CPA6, NDOR1,
CLSPN, MSMO1, PHACTR3, LOC642776, BTBD3, ATP6AP1L, GPC6, CDC37P1, TRMT9B, GALNS, NUP205, MOB1A, ALG9, EN1, IMPA1, DIO2, EEF1DP5, P4HA3, FEZ1, MAP4K4, LOC642730, BUB1B, MLPH, MRPL48, ACTBL2,
CCDC85C, NCF1C, DDX3X, INTS3, CRACDL, BRD4, POLM, MYCNOS, PPP1R14A, CASP6, PRAMEF20, FGD4, EIF3FP3, FAM90A20, MED18, POLR2A, CEBPE, CMTM1, SHFL, KMT2B, CHST7, LDB3, PCNA, COA8, MIIP,
FAM47A, E2F4, AMDHD1, LPL, LOC441347, GAS1, HNRNPA1L2, CKLF, MTMR12, POTEA, CCDC28B, ANKS1A, ID2, CRMA, ISG20L2, CRY1, ATAD3B, BARX1, CDKL4, EZHIP, CCDC134, COX8A, RRM2, GRAPL, NMRAL1,
CTH, CENPH, MICU2, GOT1L1, PITPNB, DNAJC5B, CA5B, GTF2A1L, CACNA1G, CISD1, ACP5, GHR, CDH19, ICE2, HOXA13, CILP2, PLEKHG6, POR, IGSF9, PAPLN, CCDC66, BEGAIN, FITM1, HERC2, ASCL1,
HEXA, GLTPD2, MRPL52, CHST14, C6orf120, MRGBP, CTTNBP2NL, EIF2S2, HNRNPDL, CDK5RAP1, LARP1, MYOD1, GATA1, SPINDOC, LRRD1, UTP4, KIF2A, CXorf66, DEPDC7, DNPH1, PP2D1, HIF1AN, PARD3B, FAM220A, FKBP8,
CNKSR3, TOGARAM2, GAB3, MKS1, GARIN2, HMX3, CPSF2, DDX10, HMX2, FCGR2B, DDX31, GTF2B, ADAMTS7, NRBF2, CRYZL1, CALCOCO2, PIPSL, CCER2, LGSN, PDE6C, CYP4A22, ATP5F1B, CCDC6, AKAP1, FCGR1BP,
CCHCR1, ARL17B, DIAPH2, HMGN1P21, GMEB1, FCHSD2, MMAB, GTPBP2, GOLM1, MED25, FGFR2, CHIAP2, LOC389607, CCDC127, HHIPL1, DAZ2, GAS7, FRMPD3, MYO18B, ASB7, MAT1A, LOC644717, PAK6-AS1, KIDINS220, PLEKHS1,
DLC1, OVCH2, CASC3, BMPR2, BMS1P9, POC1B, FAM170A, INPP5K, FOXA1, GAB1, ACTR6, MRPL45P2, FLT3LG, DDA1, LINC02870, MTX2, GNG13, PNPT1, CNOT4, BARHL1, PDIK1L, LINC00452, OTUD1, IQGAP2, GBF1,
CDK14, ALKBH7, GPSM3, NEDD4L, CHP1, HDLBP, ATRX, DAZ3, C1orf50, FBXO32, MTG1, CFAP210, ARMC12, FHIT, FAM131A, LYL1, ARHGEF10, CCDC160, C3orf18, DBF4, HAL, CCDC22, KCTD4, CTDSPL, EBPL,
CXXC4, LRRC8B, NIPSNAP1, DPH5, CIMIP1, IRF7, DMPK, CYP4F3, TRAPPC14, BEX5, CR1, DMGDH, MAGEB3, ILKAP, AHI1, ODAM, PLCB3, HNRNPA1P4, FGFR1OP2, ADARB2, MCPH1, MLLT6, LGALS16, GLIS3, LINC00328,
PAK1IP1, CCDC126, NUDT9, FCER2, KNG1, MRPL36, KLHL5, FOXD4L3, CLCA3P, DPY19L3, DPH3, FSHR, EFTUD2, FAM90A16, DNAJC19, CTU2, MYO3A, EIF2B2, BTG3, JUNB, ANKRD50, DBI, LOC199882, CCDC107, MAST4,
PDK1, CACNA2D3, CYP2B7P, HOMEZ, KIAA1671, DLX1, MPZL2, FCRLB, EVI5L, KYNU, LOC646471, ECT2, C20orf96, KRT12, GGTA1P, CLCF1, CHEK1, CACNA2D4, AADACL2, MED28, RIDA, CKAP2, LCORL, CBLB, MDH1,
PGRMC2, ARHGAP8, BAG6, EEF1AKMT3, MAP1LC3B, OXR1, CFAP57, LDHAL6B, LOC441081, KRT126P, FMO5, NIN, PPM1J, CSNK1E, OBSL1, GTF3A, PHTF2, COPE, CRNKL1, LRRC36, CHID1, MKKS, MORN4, PLAAT2, DIS3L,
HACL2, ABCC10, GSTM4, ARRDC3, MRPL51, PPIAP22, FRAS1, HLA-E, FRMPD1, KDM4D, CSNK2A1, LHX4, FAM117B, ACO2, CUX1, FAM90A5, PLK2, GRID1, LINC02210, GBA1, PAM, AP2B1, PACS1, PCYOX1L, AK4,
PARD3, PAGE1, MRPS24, GM2A, BPGM, PRDM4, ACSL4, LOC401357, EID2B, ALG1L8P, MRPL1, HOXD11, ADAM33, BCL2L12, PMCH, PLK4, EFCAB13, LOC440330, HEMGN, IRX3, LRRN2, PCSK4, RTL6, PDGFRL, HNRNPUL2,
APLP2, PRCP, LRRC27, PKM, KCNT1, MTMR8, CCNQP1, ACSM3, CAMKK2, NME3, FITM2, CITED1, COG7, BIN1, IGF2BP1, BCL7B, MTCP1, IRF2, LOC646778, AGO1, HOXD8, CRYAB, LARP1BP3, CLCC1, MGLL,
AHNAK, CNNM1, MYNN, NLRP11, RADX, DOCK11, CIDEA, GVINP1, AUNIP, MTERF4, IL23A, DEXI, AGPAT4, MUC16, NLGN4Y, CES2, GOLGA5, MYO16, FICD, NR0B2, EDC4, ETFBKMT, ATP8B3, ERCC6-PGBD3, CNOT6L,
ARMC10P1, ANAPC7, ITIH4, PGCKA1, MED13, ANAPC16, PIPOX, LOC642441, ISL1, ADAM32, ATP11B, DHX34, FHL1, ARHGAP31, ADSS1, PRMT2IP, KRT4, DCTN2, ELP1, MRPS27, PPP4R4, DISP2, ATP6V1G2, NR4A3, CDC20B,
FAM81B, LAD1, CAP1, LOC393078, AP1S3, C4orf17, FEV, ARID1A, HS1BP3, NUP210, FJX1, MEN1, FYN, EPS15, PPP1R2P1, KIF20B, LTO1, FHAD1, AKR1C2, ASAH2, PPIA, AP4S1, NT5DC3, H3C15, MRRF,
IFNAR2, RIPOR3, FYCO1, PMF1-BGLAP, H3-4, FTSJ1, GXYLT1, PRICKLE1, MARCHF8, ECHDC3, ITPR2, OFD1, CC2D2B, AMFR, CAPRIN1, C20orf141, HS3ST3B1, MPEG1, LRATD2, NXPE1, SLC66A2, CASP14, LARP1B, C4orf50, IQSEC2,
DENND5B, FOXE1, CRNDE, B3GLCT, PRKAR1A, KCNJ5-AS1, PDE4A, GUSBP3, AHDC1, ADCY3, MYOM1, CDKL1, MEOX2, DCDC2B, KIF6, MICA, DDAH1, HID1, IGSF3, LOC643441, INHBB, HSPA9, LMX1A, ABHD3, LOC154872,
GSTZ1, IL10RA, ASS1, PLCB1, MAP4K1, LIN52, PPHLN1, LOC340113, CPSF1, MPP4, MPHOSPH8, DYNC1I2, ECHDC1, DSC2, PPM1L, NOC4L, THAP12, CRISPLD2, GYPC, NAP1L4, NAB2, FAM90A27P, CYFIP2, PCSK7, MARCKSL1,
LOC728660, MPC1, KCNIP1, EEF1A1P11, FBXL21P, DNAAF8, ALDOC, N4BP3, ACOD1, ANKHD1, EIF2B3, ETNK2, HSH2D, MIR1915HG, EIF3A, MCM2, C4orf33, DNAJB4, CD8B, NPAT, ALPK1, C1orf115, SPRING1, APOL1, NEK10,
BARD1, PPIH, GATAD1, NEIL3, HEG1, PLEKHM1P1, KIAA0408, EPS8L2, MAD2L1, FPGT-TNNI3K, CCDC85B, DTX2, ANXA8L1, MIDN, CPNE8, HAP1, LOC653513, DARS2, FAM221B, PCK2, FAM149B1P1, KHDC3L, ENOSF1, DAW1, ORC2,
NDUFS8, MSANTD1, STN1, LINC00587, IVD, EML4, DCAF12L1, AGPS, FLJ32154, LRPPRC, ANKRD16, DNM1P34, ABHD16A, GOLGA3, PARP3, HOXC13, ANTXR1, NAPSA, TENT5B, ADA2, KANK4, GULP1, IGSF10, CPEB4, CATSPERG,
LRRC41, ARMC9, LRRC66, CFC1B, GTF2A1, JAKMIP3, MIR4453HG, MIS18BP1, EXOC3L4, LRP8, DNAJB9, GCM2, LZTS3, AKR1D1, CENPF, PDCD2L, ABHD17C, ASMT, B3GAT1, DPYD, LTV1, ITGA2B, LOC646938, GNPAT, GIMAP1,
NXNL1, IL21, EOMES, MAP3K6, MTFMT, ACSS2, ATG9A, ATXN1L, CRYBB2, DDX60, FAM153CP, NR3C2, CTSF, MAGEA5P, HNRNPA1, C12orf60, MDC1, LOC644656, GAL3ST1, OTUD3, NPIPA1, GREB1, MAPK1IP1L, LAMTOR3, CD99P1,
RIPOR1, CPT1C, FAM149A, ABCD1P5, POU4F1, PAEP, CFAP44, ALLC, HADHA, HES1, BBS10, PPP3CB, CLEC16A, FAM90A23, NEXN, HSPD1, METTL17, SPATA31H1, CTSW, COL23A1, LOC442427, EFCAB11, OASL, CEACAM21, KICS2,
CWF19L2, NCOR1P2, LINC03041, ALKBH2, CSTA, ANKK1, DELEC1, CFAP70, EEF1AKMT2, MRPS18A, MYH15, MRPL50, LOC286297, B3GNT1, DDX25, OGFOD3, ASPN, ADAMTS13, LIMS1, KRT75, CYP1A1, AGBL5, HPCA, MRPL2, CLRN2,
ATG5, FNDC8, MPPE1, AMMECR1, HMGN3, CARD19, KLK6, AGPAT3, KCTD12, FN3KRP, DNAH3, STYXL2, GK5, DAG1, GMDS, NDUFB9, ENO3, MSL3, IL16, LIG4, ECI1, CRIP2, CPLX2, NKIRAS1, DENND3,
ELAC2, GATA5, CAPN13, CCDC110, FBXO3, LMF1, PCDH7, DNAJB1, POMP, MYB, NCLN, PCNX3, ABHD1, ARHGEF3, SUGT1P4-STRA6LP-CCDC180, CRACD, MYL1, DDX49, ELF5, HSPB6, HMGB1P1, GLRX2, NACAD, HNRNPA1P60, PM20D2,
DRC12, CERKL, PLAGL1, DCP1A, NFKBIZ, PAF1, CDY2B, LINC00482, C5orf63, FAM181A, OTULIN, BUD31, CRYZ, LMTK1, DPPA5, PAFAH1B3, PRDM2, CCNQ, DEMA1, ENTPD5, FRMD5, POMK, PIERCE1, GPRIN2, HDIP1,
BCL2A1, OR5E1P, ID2B, GLUL, MPP1, EMCN, CLPX, DNTT, FAM131B, KIAA1549L, HSD17B3, AMTN, HDGFL3, DNMT1, ITGB1BP2, BRD3, AKR7A2, MAML1, LOC286453, NOSIP, HEXD, CATSPERT, EDA, OLFM3, GPATCH2L,
CASD1, NAA10, PLD3, LOC440981, NME5, PRB1, AKT2, ASF1A, FZD5, INO80B, PCDHB16, NWD1, COLEC12, LGI3, ATP5IF1, ADH1A, HIP1R, PHF10, DNAJC28, DRC1, NCSTN, FAM20C, ANKRD36B, JPT2, LNP1,
GSK3A, HHIP, DAB2IP, AGAP2, BEND4, HNRNPKP4, HSPA12A, BTBD1, HMGN1P36, BTN3A1, ARL6IP1, KHK, CEP57, AKR1C4, NICOL1, ALPK3, JAM3, HSPG2, MAP1A, CARNS1, PDCL3P2, DDX27, NEK11, DSPP, CREG1,
METTL22, PMF1, EID2, ARV1, NR2C2, DHX58, PDE8A, DPYSL2, FAM90A14, FOXH1, ATF6B, AAMP, LIN7C, PARK7, ARHGAP36, ORM1, GTF2I, GOLGA6L10, DPY19L4, CCDC32, LINC00174, IFI27L1, CEP72, ARSK, FBXO34,
HOXB2, ADH6, QTGAL, LUZP4, MED29, ANKRA2, MEST, ELP5, IYD, ALOX15B, INTS12, AKAP8, POM121L10P, IL10RB, GIMAP4, MED26, COL25A1, COL27A1, ATP9A, BATF, OSCP1, NPTXR, INO80D, E2F8, NNMT,
PDE6G, NUTM2D, ASNSD1, EIF4E2, PPP1R1B, MRM2, CBX3, NOS3, MTPN, KCNIP3, ME3, IPCEF1, PARP1, POFUT2, C11orf86, HELQ, PI4K2B, BRF1, HNRNPA1P52, ESYT2, MAP3K19, GNE, PGA5, METAP2, DPP6,
NNT, ABHD10, NOTCH3, MAP10, NHLH2, HSD17B11, CASP9, CELF3, LOC102724985, APCS, FOXA3, CFAP46, KBTBD11, FKBP3, H2AC21, CLUL1, CCNB3, CFAP96, GLB1, NUDCD2, CXorf65, MAPK4, FECH, NTM, PHF23,
CCDC198, LOC440895, CTSK, PRB4, CCER1, GSTTP2, KBTBD4, FBXO44, HACD1, PDP1, EN2, BRAT1, KCNAB1, AKR1C3, EIF3C, DGKE, ITPR3, IER2, CDC23, LCOR, CSAD, CNPY3, MAGEA8, MIR646HG, NPRL2,
HSPD1P1, C1orf162, PLAG1, EMC1, CA5BP1, DIMT1, ADCY1, APOBEC2, IGSF1, CSPG4P5, PLCL2, BASP1P1, LOC645321, EXO1, NPNT, LMTK2, MMAA, AMN1, NDUFB7, CNP, CTSB, ARHGAP45, GPC3, INCA1, LINC00260,
NRG2, INTS9, LRRC10, LINC01242, DSC3, OCRL, EGLN1, ASNS, CLIP1, LOC642366, IP6K2, MRPS11, GFOD2, PIDD1, KDSR, ARMCX1, ACOT8, HMGB4, CH25H, DUSP28, FNDC4, ERG, DNAAF1, LOC285697, MYO5B,
KIT, BCL9L, SPATA31J1, CHST12, GTF2IP3, AHNAK2, MAP4K3, CCDC183, CFLAR, LINC00485, ESX1, EVI5, AQP3, ARHGAP39, ANKRD2, DLEU2L, KLHL8, HS6ST1, ARID3B, GPRASP1, PKNOX2, MYBPC1, NAPRT, GCNA, MAPK11,
DUS2, FER, ATG13, HPD, APPL1, PLD1, KLHL36, POM121L2, HOXA10, DCLRE1B, DYNC1I1, KIAA1755, BLOC1S5, FAM194C, FAM87B, MTMR7, BTBD7P1, PFDN1, BHLHE40, CIMAP3, CLEC7A, PABPC3, LRRC59, DOCK8-AS1, INPP5B,
NCKAP5, STPG4, AQP4, SPOUT1, CDH24, CD96, NDUFB10, BAK1P1, DEK, ARMH4, CLSTN2, LPIN2, CLIC6, NFU1, LOC102724631, PHF13, NDP, PANX2, KPNA4, MIR7-3HG, MYO10, AKR1C1, MAVS, KDM6B, IFFO2,
HNRNPKP3, DRGX, EIF4A2P4, LNPK, CDC27, CDC37P2, IFRD1, POGLUT1, GAS2, PRIM1, ARHGAP26, MIEF1, NDUFB5, IL20RA, DENND5A, DTNB, ATM, HPS6, GIMAP5, ADAP1, GSG1L, IFT88, GTSE1, MRPL4, DUX4L7,
GOLIM4, COL19A1, CABLES2, AP5B1, CRYGC, DYNC2LI1, POLR2G, KNOP1, CDC42BPA, PPP4C, LY6G5C, POLK, KDM8, SPEM2, ALG8, PCNT, APC2, LOC150051, PRKCH, KLHL18, LINC01192, FAM180B, HELLS, MRPS33, DNLZ,
DCTN5, BCL11B, FBXW5, NAPEPLD, DNTTIP2, HDDC3, ABCF2, HORMAD1, CLC, LOC286094, MAPK1, PATZ1, HSD3B2, CASC2, MRAP2, CD40LG, ACAD9, LCMT1, CYP2R1, MRE11, HAX1, NDUFA11, NXPE4, KLHL40, CKAP5,
HSPB3, CHST15, A1BG, LOC644762, LOC401410, PRAMEF6, KIF7, LOC392489, DPY19L2, PPP1CA, GSDMC, NT5C3A, MAF1, DBF4P1, AIF1, DDX6, KBTBD7, CIRBP, LOC441528, HILPDA, KIF3C, NEK6, MRPS14, LOC645481, DROSHA,
CCDC106, EFCAB6, AP1S1, LDHB, CYP27C1, PLPP7, CENPK, FER1L5, IKBKE-AS1, GRAMD2B, EMC4, BRAP, EIF2AK3, CRAT, LOC642335, CABP2, PHYKPL, PDE8B, MAP3K4, LSAMP, C1GALT1C1, CNBD2, MYO1F, LINC00664, MPG,
C11orf96, NGLY1, CCT8L2, CORO2A, CYP26A1, NOL10, CHIA, DFFA, ARSF, INTS6, BGN, NPHP4, KRT8P26, ASTN1, FUCA2, PAPOLB, CAMLG, BCAR1, ARID1B, COLGALT1, FAF2, AQP11, PDE2A, PANK2, CADM1,
CYP24A1, CHMP1B, FAAH2, EPB41L5, MAP4, ATRAID, NUFIP1, CLCA2, DNASE2B, ABCD1, NRL, MRPL46, MRPS18C, EIF1B, NCOR1P1, ANXA6, ANKLE2, MLLT3, FAM90A9, CTNND1, IL27, ANKDD1A, C1orf35, KNDC1, MPRIP,
MED24, HLA-DRB3, H3Y2, LCMT2, CEBPD, RLIG1, ITPA, MARCHF1, H2AX, PRKCE, LY6S-AS1, ISYNA1, FAM86FP, NEU4, KLC3, PEPD, BNC1, C20orf202, AGAP9, COMMD10, ABRACL, PLIN2, MAP3K9, MRPS10, MBTPS1,
FBRSL1, LOC441204, APOA4, FAM227B, POLR2L, CSN1S1, MELK, LMAN1, DUX4L17, MOV10L1, ACAT2, CAPN12, DSCR9, MNAT1, NKAPD1, CCM2, PLIN3, DAZL, BEX4, CCT4, KCNG2, MEX3A, NUP188, FLNC, PQBP1,
HAUS5, MKRN2, NEUROD2, HERPUD1, ATG16L2, MUCL1, ADRA2C, GTF3C6, PODXL, RTL10, NLRP13, NCOA6, AZI2, EIF4G1, ARGLU1, DAP, ARF6, ALDH3B1, B4GALNT3, SPMIP4, HHLA1, CLPTM1, LINC01465, CCDC27, NPPB,
HCCS, CFAP144, JMJD8, CFAP141, BACE2, GOLGA8B, NCAM1, PDLIM7, CSAG1, CIRSR, ALDH1A1, LINC01118, CNST, B4GALNT1, LANCL1, ARL9, CCDC167, LRRC45, FKBP9, POLR1C, FCGR3A, FBXO33, PCBP2, ATP10B, ADGRA1,
CCDC91, ABCD3, PELI3, DCN, EYA4, DHRS9, KRT20, BCAS3, KDM5C, KIF21A, B3GNT6, ANKRD20A18P, CIMIP2A, CCT2, FAM90A6P, POLE, PHLPP2, PAX1, LOC390760, NEBL, DGKD, CPNE5, GINS1, AMPD2, PGBD5,
DEPTOR, PNN, NFIL3, PAG1, ERAP2, NPHP1, NANOG, FBXO46, LOC642969, AP2A2, NUTM2F, ANKH, BSX, PLXDC2, FASN, ACTR3BP3, LOC392440, NCAPD2, DCX, MYH10, UQCC4, HOXA6, EARS2, GLTPP1, LIX1L,
KAT5, GADD45GIP1, CLVS2, KIAA1586, DAB1, GPBP1, NR2F2-AS1, BRD8, BAIAP2, KCNA1, KCTD10, L2HGDH, CACNA2D1, ATP1A3, KLK15, ENTPD6, CDC42BPG, CYP2C18, FBP1, LDOC1, CFAP300, BLM, PCBP4, FERRY3, ANKS4B,
CFAP47, EIF5A2, PPP6R1, CHST9, ETV4, B3GNT7, LRIG2, ATG4B, FAM3B, GIMAP6, AP3B1, CIROZ, LOC642236, MAEL, PAFAH1B2, DNAJC3, KANK2, PHYH, LEF1, ATP6V1B2, MINDY1, ILRUN, CHMP2B, DNAAF2, LTB,
ITGB7, FAR1, ADD2, HECW1, MFHAS1, KIF9, OTOS, PCED1B, KIAA1958, CNNM4, MIB2, NR2E1, MADD, IL21R, NRG1, CALML6, BLOC1S2, MAK, AGPAT1, JPH3, CDO1, MAEA, NAE1, PLIN1, OARD1,
KIR3DX1, P3H2, DDX54, LONRF1, FMC1-LUC7L2, PRKCSH, MBNL1, NAT9, C3orf22, LOC439994, PEX14, GLB1L, DUOX1, LOC643770, TASOR, ASB16-AS1, MYLK4, LOC644303, MGAT4A, MROH1, POU2F3, CHI3L1, CYP2C9, CRLS1, FCGR1A,
MAST3, AP4E1, IRF2BP1, CDH5, PHKA1, PRKCA, GINM1, EIF3J, DNAJC15, FAM114A1, MRO, KCNC4, ARHGEF4, ANKRD36, PRKAG3, PEBP1, ETV7, HSF5, CYB5R4, LINC00654, CFAP73, CCND2, CAMK4, NCOA7, CHERP,
HAUS4, PIGW, CD83, ARL2BPP3, LOC644058, IGSF8, MORF4L1, BRWD1, ADAD2, COL6A2, ASB3, MYO15A, HINT2, DCAF12L2, CAPZB, GUSB, AZIN2, HCG27, MPP2, ACHE, PABIR1, NAA60, MATR3, LAMB4, LCA5,
FAM86B2, PBDC1, CTDSP2, HNRNPA3P5, CDC42P2, NUP35, GTF2E1, BBS1, DENND10, LOC646890, PNO1, ARID4A, EIF3I, PHLDA1, EVC2, LOC101929876, GARS1, DYNLL1, ERCC1, GCNT1, ACP6, MPV17L, CIMAP1D, PLOD3, ALX3,
HIGD1B, PEX11B, MRPL33, GEM, LOC151760, ARVCF, C12orf42, HNRNPH1, GMNN, NIBAN2, ORC5, ALG3, KCNH8, IKZF1, PGM1, ADAMTS1, DNHD1, HS3ST6, ENDOD1, TLCD3A, AP1AR, LINC01587, IL3RA, NR1I2, ANO6,
BCO1, CCDC197, KYAT1, CDC37, CABLES1, KCP, PCP4, ELAPOR1, POC1A, EVA1C, PIH1D2, PGBD1, SHLD2, CHMP2A, ANKS1B, DIRAS3, MSI1, GLT8D1, GINS3, ALDH4A1, KLF7, DAAM2, RELCH, NSG2, HSP90AB1,
HIVEP3, CAMTA1, FAM90A4P, MPC2, FCRL6, DIRC1, MAP3K8, POU4F3, CEBPA, FAM230B, ASXL2, FCRL1, BRCA2, PARS2, MYCBPAP, NPM2, CRTC3, IRS2, NUDT15, NOMO3, APP, MAP2K2, PPP6C, MIR3667HG, FLJ32255,
PLA2G4B, AKAP11, ASAP3, TENT4A, PLEKHA5, CKS2, ABHD15, MFSD6L, CDS2, MPHOSPH6, MMP19, C10orf71, MXRA5, CENPI, ADAM11, FPGS, LOC646626, AXIN1, DOHH, CHCHD7, HMGN4, LINC03042, ESR2, CDC123, PNKD,
MMP13, EHD3, HDDC2, EXOC3-AS1, EBLN2, MAD1L1, POMZP3, ATXN7L1, EZH1, KLHL3, HMSD, H2AC6, CAPSL, KCNA4, C8orf82, MUC12, FAM161A, NOCT, NRF1, PNPLA4, POLH, HOXA2, NSRP1, FOXRED2, LYAR,
CFAP418, FLJ45872, CES4A, DCAF11, LINC01104, KLHL33, GNG5, GUCD1, LINC00305, KIR2DL3, FOXP4, PARD6B, PIGQ, EFHB, CYLD, FAM221A, COX6C, BCL2L11, MT-CO3, LDHAL6A, C8G, ALDH16A1, DMP1, PMCHL1, KIR3DL3,
KIF15, CRIPT, FOXD4, GOLGA6L9, DTL, FIS1, ACTRT3, AK8, ATP6V1E2, COL6A6, COQ5, CENPP, FLAD1, MUC1, ALDH7A1, GALC, CALY, GNG3, LTBP4, PDLIM5, DUSP3, DNAJA3, SACK1C, CYB5B, PLXND1,
HINT1P1, OXA1L, DERL1, BBX, IRF6, CEACAM3, FAM86B3P, CEP83, FRMD6-AS1, BMP2KL, CICP26, ITK, CCBE1, ALMS1, MTG2, ARHGAP5-AS1, HBG1, CRYBA4, DUX4L15, PPP2R5B, CFAP91, DHODH, BCR, IGHMBP2, ISCU,
ACBD7, MREG, FIP1L1, ZFTRAF1, DTX1, BBS5, COL9A3, CASK, GALNT13, EFHC2, C4orf54, DISC1, CYP4F11, COA4, EXOSC10, MDN1, DNAJC30, BARX2, CIPC, FOXB1, CYP3A4, FNBP1, H1-0, ANAPC10, LOC343052,
PRMT9, ADGB, HYOU1, AKR1A1, MAP4K5, FBXO10, PPFIBP2, CD58, AP3M1, MYH2, ACOX3, MMGT1, ARHGEF9, DNAJC7, GPKOW, LOC402715, CCNE1, BNIP2, AIFM2, FEZF2, GTF2F1, B3GAT3, DNAJB8, MGAT3, OLA1,
NADSYN1, COXFA4, A4GALT, KARS1, CA2, ANKRD34A, EI24, GARIN5B, COL14A1, ECHS1, PPP2R3B, JAZF1, MRPL34, HASPIN, MORC3, MED15, MYO1E, CPLX4, EXO5, ARID2, EIF3CL, NPEPL1, MTHFD1L, PRDX4, FBXL5,
PLEKHM3, LOC643085, PPTC7, COL4A5, MPHOSPH10, IGF2R, CST11, FAM174A, OSBPL3, ARMCX6, PRKAG1, HACD2, NAA30, COLCA1, MAJIN, CHN1, GEMIN6, PRKRA, HOXB3, LHX5, NSUN5P1, PLEKHA8, CATSPER2P1, CDK2AP2, CSRNP3,
NHP2, MNT, CC2D1A, LSM2, EHMT2, ANKRD13C-DT, DNAAF5, PHB1, NBPF11, AVP, NABP2, FARS2, MSLNL, TERB1, PRKN, FAIM, COQ6, ARHGAP6, AHSP, PRICKLE4, ABCA5, PDCL3P5, BCAP29, GFPT2, LOC644265,
ACTR8, LNPEP, EMSY, PDXP, MSANTD3, PEBP4, GTF2H2B, LOC653541, DNAJC18, CAPS, PRAMEF9, LINC02691, CRB2, GALT, NR1H2, CEP57L1, LINC00997, DOCK9, NAALAD2, CLEC11A, DGKG, AHCY, ANKRD65, CCDC174, AREG,
C9orf152, DLGAP1, IDNK, COL3A1, POLD4, LATS1, NCS1, ENKD1, ZNG1A, HMGXB4, LCP2, LOC644584, PCDHB13, MAP9, CLDN17, CLCN6, MUC15, FHIP2B, NRP2, NCR1, CTSE, COL8A1, DDT, GATA6, AFF3,
PRCC, ENPP5, VXN, MARCHF5, IRF2BPL, BCAP31, GK, FRMPD4, PPP2R3C, ACSS3, GRK3, PRM3, MESP2, MAP3K7CL, IARS2P1, GPRIN3, DTWD2, LZTS2, INPP5D, BICDL1, C20orf144, CIT, MICAL3, ADAD1, EPHX1,
PNLDC1, KLK3, LOC399715, CMPK1, MAGEB6, NALF1, NPHS2, APCDD1L, PDE4C, C16orf89, PLEKHB2, ANKEF1, FAM201B, ARMCX7P, PIEZO2, CD209, ELMO3, CECR2, DCLRE1C, H2AB2, KIR3DS1, NLRP10, DDX46, HNRNPCL1, EOLA1,
NKX3-1, LOC649201, LZTR1, COPS9, PAX4, GGA2, CLK2, DCUN1D5, EML6, ACOX2, CCDC112, SPMIP11, EDEM2, MZB1, EIF3J-DT, DST, OOEP, C19orf18, CROCCP3, MINK1, ATP6V0C, GRAMD1C, CCDC59, HTN3, ARL6,
NYNRIN, PI4K2A, PNPO, POMGNT1, HNRNPA1P8, C6orf62, GDPGP1, HIPK2, DGKB, NRAS, PLA2G4E, MYOZ2, AADACL3, POTEM, CHTF18, C10orf90, LOC653631, MAGEA13P, PLEK2, NOXO1, ECT2L, CSF1, NXF5, PLEKHG4B, MGC15885,
TMEM121B, CNTLN, INAVA, DMTN, KLHL42, MEIS2, LYN, CCNF, HOXD1, OGG1, OTUB2, FABP6, NATD1, DMTF1, KIF1A, LINC00907, PON2, KBTBD6, GPHRA, APH1B, CAPN6, FAM9B, PELI2, KIF22, PAX2

Link: http://locate.imb.uq.edu.au/searchpages/HumanGO:0044424.shtml
